Organism: Gallus gallus
Source: Gene Ontology annotations
Aspect: biological process
Evidence codes: IEA electronic annotation

Genes annotated directly (1):
- HOGA1 (4-hydroxy-2-oxoglutarate aldolase 1): involved in, IEA

GO term: trans-4-hydroxy-L-proline catabolic process
The chemical reactions and pathways resulting in the breakdown of trans-4-hydroxy-L-proline.
Identifier: GO:0019470
Synonyms: 4-hydroxyproline breakdown; 4-hydroxyproline catabolism; 4-hydroxyproline degradation
Parent terms: is a amino acid catabolic process; is a modified amino acid catabolic process; is a non-proteinogenic amino acid catabolic process
